Set: mesial
Species: Homo sapiens
Database: Harmonizome dataset GeneRIF Biological Term Annotations
Set type: biological term
Association: gene-biological term associations from literature-supported statements describing functions of genes
Measurement: association by literature curation

Genes (26):
IL1B, MTOR, MIR204, KCNJ10, AQP1, TRPV1, SCN2A, ABCB1, DPYSL2, ACOT7, MIR218-1, SV2B, SV2C, KCNMB4, GLUL, AQP4, GRM1, OPRM1, SV2A, HTR1A, MAPT, PRNP, SCN1A, MAP2, MIR146A,
CALHM1
